# neurogenic placode

Organism: Danio rerio
Source: Alliance of Genome Resources curated wild-type expression
Aspect: zebrafish anatomy
Further genes annotated only to more specific terms: 904

Neurogenic placodes are transient ectodermal thickenings that form at the border of the neural plate and epidermis and give rise to sensory neurons of the cranial ganglia.

Genes expressed here (19):
- prdm12b (PR domain containing 12b): (Gastrula:Bud, RNA in situ) PMID:24631215
- prdm1a (PR domain containing 1a, with ZNF domain): (Segmentation:1-4 somites, RNA in situ) PMID:17258188
- sox9a (SRY-box transcription factor 9a): (Pharyngula:Prim-5, RNA in situ) PMID:12397114
- sox3 (SRY-box transcription factor 3): (Segmentation:20-25 somites, RNA in situ) PMID:17195184; (Segmentation:10-13 somites, RNA in situ) PMID:17195184; 4 more
- dlx4b (distal-less homeobox 4b): (Pharyngula:Prim-5, RNA in situ) PMID:23684812
- six1b (SIX homeobox 1b): (Pharyngula:Prim-5, RNA in situ) PMID:23684812
- neurog1 (neurogenin 1): (Gastrula:Bud, RNA in situ) PMID:19111617; (Pharyngula:Prim-5, RNA in situ) PMID:28751305
- tfap2c (transcription factor AP-2 gamma (activating enhancer binding protein 2 gamma)): (Segmentation:1-4 somites, RNA in situ) PMID:17258188
- dlx3b (distal-less homeobox 3b): (Segmentation:1-4 somites, RNA in situ) PMID:17258188; (Segmentation:1-4 somites, RNA in situ) PMID:18248235; 2 more
- grhl2b (grainyhead like transcription factor 2b): (Pharyngula:Prim-5, RNA in situ) PMID:23684812
- zic2a (zic family member 2 (odd-paired homolog, Drosophila), a): (Segmentation:1-4 somites, RNA in situ) PMID:18248235
- six4b (SIX homeobox 4b): (Pharyngula:Prim-5, RNA in situ) PMID:23684812
- ndrg4 (NDRG family member 4): (Pharyngula:Prim-5, RNA in situ) PMID:34665878
- pitx3 (paired-like homeodomain 3): (Pharyngula:Prim-5, RNA in situ) PMID:23906067
- fzd4 (frizzled class receptor 4): (Segmentation:14-19 somites, RNA in situ) PMID:23349976
- ndrg3a (ndrg family member 3a): (Hatching:Long-pec, RNA in situ) PMID:34665878
- cxcr4b (C-X-C motif chemokine receptor 4b): (Segmentation:5-9 somites, RNA in situ) PMID:17537794
- eya1 (EYA transcriptional coactivator and phosphatase 1): (Segmentation:1-4 somites, RNA in situ) PMID:17258188
- neurod1 (neuronal differentiation 1): (Segmentation:14-19 somites, RNA in situ) PMID:24677486

Identifier: ZFA:0001309
Synonyms: neurogenic placodes
Parent terms: is a anatomical entity; is a embryonic structure; part of ectoderm
Child terms with annotated genes: olfactory placode (486); epibranchial placode (18); dorsolateral placode (593)
